# coronary artery disease

Organism: Homo sapiens
Source: Harmonizome dataset GAD Gene-Disease Associations
Set type: disease
Association: gene-disease associations curated from genetic association studies
Measurement: genetic association by data aggregation from genome-wide association and other genetic association studies

An artery disease that is characterized by plaque building up along the inner walls of the arteries of the heart resulting in a narrowing of the arteries and a reduced blood supply to the cardiac muscles. (Human Disease Ontology, DOID_3393)

Genes (365):
ABCA1 ABCA4 ABCG1 ABCG8 ABI3BP ABLIM2 ABO ACE ACO1 ACOT11 ACSL3 ADAMTS7 ADD1 ADGRV1 ADH1C ADISSP ADRB1 ADRB2 ADRB3 AFF1 AGT AGTR1 AKAP6 ALDH2 ALK
ALOX15 ALOX5 ALOX5AP AMPD1 ANGPTL4 ANKS1A ANO3 APH1B APLNR APOA1 APOA5 APOB APOC1 APOC2 APOC3 APOC4 APOE APOF APOM AQP5 AR ARHGAP31 ARHGAP42 ARL3 ARSB
ASIC2 ASTN2 ASZ1 ATP10D AURKC BACH2 BARD1 BCAP29 BCAS1 BCAS4 BCCIP BCHE BHMT BTD C10orf90 C12orf43 C4orf33 C5orf34 C9orf72 CAMTA1 CARD10 CBS CCDC60 CCDC68 CCL2
CCL5 CCR2 CCR5 CD86 CDH13 CDKN2A CDKN2B CELF2 CELSR2 CENPQ CEP128 CEP162 CETP CFH CHDH CHIT1 CHRDL1 CNNM2 CNRIP1 CNTN3 COL14A1 COL3A1 COL4A1 COL4A2 CORIN
CRP CTNNA2 CX3CR1 CXCL12 CXCL16 CYBA CYP1A1 CYP1A2 CYP2C18 CYP2C19 CYP2C8 CYP2C9 CYP2E1 CYP2J2 CYP3A4 CYP3A5 CYP7A1 DCAF5 DCHS1 DDAH2 DDX56 DEF6 DENND1B DHX32 DIRAS2
DLC1 DLGAP1 DMGDH DNAJC13 DOCK9 EBF1 ENPP1 EPHA6 EPHB1 ERCC2 ESR1 F13A1 F2 F5 F7 FAM187B FANK1 FBN2 FCER1A FCGR2A FEN1 FGD6 FGFR1 FHIT FMN2
FN1 FNDC1 FNDC3B FRRS1L FUT9 FYN GAD2 GALNT2 GATA2 GCH1 GCKR GDNF GHRL GJA4 GMPR GNB3 GOLGA3 GP1BA GP6 GPC5 GPR158 GPX1 GSR GSTM1 GSTT1
HACD4 HDAC9 HHIPL1 HMGCR HMOX1 HNF1A IBTK IGF1 IGF1R IL10 IL16 IL17A IL1A IL1B IL1R1 IL1RAP IL1RN IL4 IL4R IL6 IL6R INPP5D IRS1 ITGA2 ITGA2B
ITGB3 JCAD KALRN KCNE2 KCNN3 KIAA0825 KIRREL1 LDLR LGR5 LHFPL6 LINC01600 LIPA LIPC LIPG LMAN1 LOC400499 LPA LPAL2 LPL LRMDA LRRC20 LRRC74A LTA LY86 MACROD2
MARK2 MBL2 MCTP2 MEF2A MEGF11 MEOX2 MIA3 MLXIPL MMP12 MMP2 MMP3 MMP9 MMUT MPO MRAP2 MRAS MRPL13 MRPS6 MRTFA MTBP MTHFD1L MTHFR MYL11 MYLIP MYLK
MYO16 NAMPT NNT NOS2 NOS3 NPC1 NPC1L1 NR3C1 NRXN3 NUP50 OGG1 OLFM4 OLR1 P2RY12 PAPSS1 PCCA PCSK9 PDGFRA PEBP4 PECAM1 PHACTR1 PHLDB2 PLA2G7 PLAT PLEKHG1
PLPP3 PLXDC2 PON1 PON2 PPARA PPARD PPARG PPP1R3B PPP2R2C PREP PRIM2 PRKN PSMD14 PSRC1 PTGS1 PTGS2 PTN PTPRG RASGRP4 RBFOX1 RBM47 RETN RGS7 RIMS1 SACK1B
SCARB1 SCN2A SELE SELL SELP SERPINE1 SEZ6L SGCZ SH2B3 SH2D4A SH3RF3 SHBG SHROOM3 SLC22A3 SLC39A8 SLC5A3 SLC9A9 SMAD3 SMARCA4 SMG6 SMYD4 SORBS2 SORCS2 SORT1 SPTLC1
SRGAP3 ST2 ST3GAL4 ST8SIA3 STK35 SUGCT SVOP TANC1 TCF21 TCF7L2 TCTN3 TFPI THAP2 TLR8 TMEM233 TMEM245 TNF TNFRSF4 TOR1A TOR1B TRIM9 TRMT9B TTC39B UBE2Z UGT1A12P
UST VEGFA VGLL4 WDR12 WDR49 WWOX XRCC1 ZBTB16 ZC3H11D ZC3HC1 ZFC3H1 ZNF264 ZNF334 ZNF813 ZPR1
